abnormal kinetochore microtubule polymerization during mitotic metaphase chromosome recapture
Schizosaccharomyces pombe, PomBase single-locus phenotype annotations

A cellular process phenotype observed in the vegetative growth phase of the life cycle in which microtubules attached to the kinetochore lengthen instead of shortening during mitotic metaphase chromosome recapture.

Identifier: FYPO:0006040
Synonyms: abnormal kinetochore microtubule polymerization during chromosome recapture during mitosis; abnormal kinetochore microtubule polymerization during chromosome recapture during mitotic metaphase; abnormal kinetochore microtubule polymerization during kinetochore retrieval in mitotic metaphase; abnormal kinetochore microtubule polymerization during metaphase chromosome retrieval to the spindle pole body; abnormal kinetochore microtubule polymerization during mitotic metaphase chromosome recapture during vegetative growth; abnormal kinetochore microtubule polymerization during mitotic metaphase kinetochore retrieval
Parent terms: is a abnormal microtubule polymerization during vegetative growth; is a abnormal mitotic metaphase chromosome recapture

Genes whose perturbation gives this phenotype (1):
- klp5 (kinesin-8 family plus-end directed microtubule motor Klp5): klp5delta (deletion, microscopy) PMID:27146110
